Organism: Homo sapiens
Source: Harmonizome dataset GeneSigDB Published Gene Signatures
Set type: PubMedID
Association: gene-PubMedID associations by PubMedID of publication reporting gene signature
Measurement: association by data aggregation

Genes (14):
MMP1 NRCAM STC2 CD55 IL6 IER3 IL18R1 NT5E UGCG VEGFC SDC4 IGFBP3 TFPI2 EPAS1

Set: 15897868-Table2c
Study: PMID:15897868
Link: http://genesigdb.org/genesigdb/signaturedetail.jsp?signatureId=15897868-Table2c
